Organism: Homo sapiens
Source: Harmonizome dataset GAD Gene-Disease Associations
Set type: disease
Association: gene-disease associations curated from genetic association studies
Measurement: genetic association by data aggregation from genome-wide association and other genetic association studies

Genes (56):
ABCA1, ABCB11, ACE, ACSM2B, ADIPOQ, ADRA2A, ADRB3, AGTR1, ALDH2, APOA1, APOA5, APOB, APOC3, APOE, BUD13, C1QTNF5, CAMK2B, CCDC121, CD36, CDH13, CETP, CIDEA, CLOCK, CNR1, CRP,
CYP3A4, EDC4, FTO, G6PC2, GALNT2, GCKR, GPN1, HTR2A, HTR2C, IL1B, IL6, IL6ST, LDLR, LPIN1, LPL, LRP5, LTA, MLXIPL, NR1H3, PPARG, PPP4R3B, SLC14A2, SLC6A4, SPATA31H1, STEAP4,
TFAP2B, TNF, TOMM40, TPM1, ZNF512, ZPR1

Gene list: metabolic syndrome x
OMIM mapping confirmed by DO. [SN]. (Human Disease Ontology, DOID_14221)
